Organism: Homo sapiens
Source: Harmonizome dataset DisGeNET Gene-Disease Associations
Set type: disease
Association: gene-disease associations curated from genetic association studies
Measurement: genetic association by data aggregation from genome-wide association and other genetic association studies

Genes (1032):
NR4A2 PTX3 HSD11B1 SOCS3 S1PR3 P2RX4 PRKCD NFE2 ALAD RNF10 THRAP3 SORD CRY1 SPZ1 PNPLA3 TGM2 DBP IDE PNPO S100A1 AKT1 ADRB1 PROK2 RFX6 VAT1
AMY2A FOXK2 ALOX15 BEST1 SLC17A5 A1CF XIAP AKT2 ADM MBL2 FTSJ1 ZFP69 APOB ARSA SIRT1 VEGFC ZFP57 GCKR FGB MPO DMRT1 PRDX4 GDF2 USP14 GLP1R
KLF4 NFKB1 SNAP47 SORT1 NLRC4 GLO1 ACKR3 KLF11 ALDOB TAC1 NOS1 IRF3 LOC102723407 CCN3 PTEN MAPK3 NCOA2 DDAH2 PPARA PTPN1 CTNNB1 CSF2 AQP9 IL1B RENBP
APOA4 ACHE DUOX2 ENO1 CEBPA MTHFR SIM1 AVP PRMT1 EPAS1 ST13 EEF1A2 LRP5 APRT GLDC NOS3 SERPINF1 PTK2B MAPK7 VWF TBXA2R NEUROG3 PIK3CG MCAT HSPA1A
SLC2A1 SEMA6A SELP PCK1 APP PRNP SLC38A4 RAB10 FLVCR1 KDM1A NOS2 SLC30A10 GRK2 PIN1 EDNRA CAPN10 POMC CACNA1D CNTF NLRP3 PLXNA1 RHEB HCRT ATN1 PAK1
KCNH2 PAWR TRPC6 XPR1 LGALS1 DAPK2 SPARC TRH DDR2 SRC STAM IAPP IGF2BP2 MGAM HMGA1 HPSE HCLS1 EHMT1 COPA SELE PDK4 ATIC P2RX1 PIK3CB NR3C1
HSPA14 HBG2 HIF1A SHBG LPAR2 CYP1B1 FTO PHKG2 HSPG2 GPBAR1 YY1 PPP1R11 CLIP1 PTF1A ICAM1 ABCA4 CYBA CUX1 APOA1 GALR1 TXN ENO2 TNF TBC1D1 EHMT2
NEUROD1 PRKAB1 CHPT1 ACE2 CXCR6 PPP2CA CD86 KLF10 TTR RAPGEF5 EFHD2 CASR MYC CASP3 TAS2R13 CMKLR1 SOAT1 TLR2 PTPRU S100B GCGR REG1A HBB JAK2 MRAP2
PCNA FGFBP3 LRPPRC LTBR SCUBE1 CD68 P2RX2 CD36 FGF21 FOXM1 GGT1 GGCT DRD1 CPT1A CXCL8 TCF7L2 SMAD3 PTRH1 RIPK2 PRKAR1A HNF1A HPGDS PPARD MMP16 RPS19
CD40 HPRT1 ATG7 BMP4 SLC19A1 E2F1 SELENOP PIK3R1 TVP23B CRMP1 RASGRF1 SERPINA1 PTGS2 NFE2L2 CDH5 ELOVL5 CCND1 ACVRL1 SLC39A7 HRH3 GORASP1 PARP1 PTCH1 MIP TFRC
S1PR1 BCHE SP1 RETN SIRPA ARMC5 NCK1 PDCD1 CLIP2 MRGPRX4 ADIPOQ PLA2G6 PON1 SDC4 SMO PPIF HMGCR OSM FCGR3B HTR2C FOXN3 IKBKB TSC2 DESI1 VASP
GLS PROX1 FANCC NEXN CNDP1 SLC25A3 ADRB3 SYCP1 GFAP SDC2 SLC20A1 PTPN4 VDR CDC25C F2RL3 GPX1 PES1 ADK ELOVL1 CD226 DUSP6 TRPM7 NGDN CCT2 ATF3
PDE5A SLC1A3 BRD7 DACT1 RPS6KB1 PTPN22 NGF PON2 PLA2G1B TIMP2 ADA GPR151 AHSA1 LPL AR FLT1 MEN1 SYT1 SLC16A1 GPER1 RHOT1 IL4 FFAR1 SETD7 SLC2A2
NUCB2 GFER SIRT3 ROBO4 PRDX6 MAFA GSK3B INTU PIM1 PRKCZ GFPT2 GGTLC3 SCP2 ST3GAL4 IRS2 MYD88 HNF4A FN1 CXCR4 IL18 NEU1 GCLC CAPN1 ERRFI1 COMP
UCHL1 RORC SLC5A1 TAT ELAVL1 SIRT6 MTNR1B YWHAZ GPX5 CAV1 GPT GATA6 THBS1 GPR142 PSIP1 BMS1 SRXN1 TRPV4 HSPD1 P2RX6 CERS2 UGCG HLA-DMA MARCHF3 TNFRSF14
NRTN SIK1 VCAM1 WFS1 FST CYP2E1 HIPK2 KCNJ11 REG3A STAT5A PTPN9 ADIPOR2 PLTP FAM3B EGR1 RPL36A FABP1 HSPA12A NCF1 APOC3 ROCK1 ABCC1 ESR1 GAD1 P2RX3
CRH KLRC4-KLRK1 SCT RCBTB1 TRPM5 TRIM69 NRG4 ABCG2 CMA1 IL1A CADM2 KLF15 PCSK9 PLA2G4A MICU1 GALNT2 LOC102723971 IGF1 ZDHHC7 AGTR2 BAX MT2A CCL3 APOL1 TBX1
GDF15 ABCA1 MAPK14 KIFBP SNAP25 CSF1 S100A8 IGFBP7 MMP2 PPARG LDHA UCP2 RELA HSPB8 DLG1 SNAI2 DGKD KHSRP BRS3 MAPT HLA-DMB HMGB1 DAB2 NFAT5 RBM45
GHR CXCL5 SLC2A4 ANGPT1 SMUG1 SNAP23 MBD2 SOD2 SMN2 CTDSP2 PIK3CA P2RY12 POLE4 P2RY2 CRIPTO3 RFC1 S1PR2 CYP2W1 ESR2 CNR1 NAMPT GCH1 MMP3 BNIP3 IFI30
MITF TRPC3 GJA1 SCD NRN1 STAT3 PTH GHSR LOX DNMT1 PLB1 QRFPR TP53 BGLAP BECN1 HAS2 RARA HCN4 ABCB1 DNER TG CDK4 TRAP MAPK8 BRD9
CCL18 ENHO EPO HCRTR1 ASAH1 CAV3 GFPT1 CASZ1 TFE3 RPAIN TIMM8A FGF2 DCAF1 NR1H2 SPHK1 HCRTR2 ALDH2 ADIPOR1 NPVF AGER CD33 TNFSF10 PLG CORO7 GPR42
PTPA CAT SSTR4 IL33 SGSM3 TGFB1 NR3C2 EDN1 TM7SF2 ACE OGG1 NEDD4L SETD2 CHMP2B PRKD1 TRPA1 TNFRSF1A OR10A4 SLC30A8 TCF3 HSPA4 KCNQ1 SERPINE1 GUSB MRGPRX3
MTOR PTBP2 VIP MPG TLX2 TXNIP ARG1 ENTPD1 IGF1R TRPV1 SMAD2 SLC9A1 DLK1 EGLN3 IGFBP1 MC4R F2 LMNA ITGA2 ULK1 SERP1 HHIP BRD2 AMPD1 PAX6
NR4A1 MAP4K4 PRKCI TGFB3 GSTT1 FAM3C GIP SNCA DEAF1 IGFBP2 TMPRSS2 SLPI RUNX2 SCN10A FOXO3 BLK HOXD13 QRFP VCAN CD163 OBP2A GYS2 STK24 CD44 FBRS
UBE2V1 CEACAM5 STAR CCR2 LEPR MSI2 AOC3 AGGF1 RAC1 NOX5 RACK1 SLC25A19 ATM DYNC1H1 NSA2 GLIS3 AGT DLD INPP5F MAP3K5 HCN2 P2RX7 PTGDS PIN4 ALX3
CCN2 CREM KLRK1 PCSK1 ZEB1 GALP CHRM3 ALK SAT1 JAG1 HNRNPA1 PAX3 ARRB2 LY96 EP300 PLA2G2A DECR1 CYP11A1 IRS1 SOD1 PTGDR2 CRYZ FGR APOM ANGPTL2
SLC12A9 EGF MFAP1 MLXIPL EGFR REN G6PC1 MCF2L2 CTLA4 IL13 COX4I1 MS4A1 VPS51 METAP2 STK11 HES1 BTC AHSG PRKAA2 DUSP9 CTSA HSP90AA1 KDR UNC13A MMP7
GP6 FOXP2 FZD4 P2RY1 DENR SST ECE1 F3 VIM SLC29A2 ZMPSTE24 WNK1 ENPP1 IGF2 KNG1 AQP7 JUNB SIRT5 NPY FMO3 PECAM1 CDK2 SULT1E1 OPA1 DDIT4
FOXO1 KLK3 MFGE8 EPHB2 SLC5A3 NCOA1 GAS6 PKLR PC HSF1 IL2 ZGLP1 HKDC1 LTA SCPEP1 SNED1 HLA-DRB1 SLC11A2 SYCP2 TLR4 DKK1 TNFRSF1B PRKAA1 NR5A1 AGFG1
GATA4 MAPK1 ANPEP VDAC1 PTPN2 LONP1 AHR IL2RB LRBA MRGPRX1 AIF1 CDK5 SLC35A1 HGF EMCN NT5C3A PCK2 IL22 RPTOR MST1 INSRR MCTS1 PKM ACTB TLR1
ALB MMRN1 IRF8 IGFBP3 PICK1 RASGRP1 ASRGL1 ARHGEF7 PLAGL1 FBXW7 AKR1B1 FOSB ANGPT2 CRTC2 LECT2 GCG NQO1 IARS1 DEGS1 CCL2 VDAC2 SLC5A2 SGPL1 SIGLEC7 DCN
NOD2 GIPR CXCR3 IL1R1 HTR2A RNF19A SREBF1 DNM1L SLC16A4 PIK3CD NOX4 THBS2 SIX3 ITGAM CDKN1A MSTN CYBB RETSAT BMP7 MOK BHLHE22 DIO2 KCNH6 ITPR3 CXCL12
PDX1 ABCC4 NFKBIA SLC2A3 SGK1 KAT2B TXN2 VEGFB ZACN LIPE MAP2 MAD2L2 PLAUR DPP4 LUC7L3 LEP HSPA5 AIMP2 ROS1 TICAM1 LPAR3 C5AR1 DUSP26 SLC24A3 NTS
PPID POU1F1 NFIL3 ADCY5 FAM3A ANXA5 PRKCB INS-IGF2 JUN PID1 LOC105371045 ARF6 CREBBP ACAT1 CPT2 SI GAL PPIA WNT3A PLIN2 DMD RPL10 IL21 HK2 IL6
IFNG ATG4B TSC22D4 DOC2B EZH2 DUOX1 INS ADCYAP1 TRIB3 ATG5 PDPN CASP1 PFKM P2RX5 APOE IL17A GLUL ABCC8 ORAI1 KLF9 STAP2 KLF2 FTSJ3 SLC6A6 UNC13B
SIX2 MDM4 SMN1 ADORA2B PRRT2 HLA-B ZBTB7C PPARGC1A HMOX1 EIF2AK3 SREBF2 APPL1 SRSF10 LPCAT3 FGF1 POTEF HDAC9 CRISP2 NES MAP2K7 EPOR CLCNKB HMCN1 PML AQP3
FOS GDNF HSPA1B SEMA3C OPRM1 SLC16A3 GRAP2 TNFSF14 PTPRN PDHX RIPK1 INSR CDC42 SLC30A7 RCAN1 FASN RPL29 CRK KMT2A COX4I2 UTRN ARRB1 TKT PRSS55 SLC35G1
LGR6 PLAT GYS1 G6PC2 CD59 GAST SMIM1 ADRA2B CX3CL1 CNBP GABPA FN3K PAX4 MMP9 MTA2 TIMP3 CRP GAL3ST1 ACACA PDK1 PTGS1 VEGFA JUND MYLK ASCC1
LGALS3 FGL1 FBN1 COL3A1 ATP2A3 FABP4 SLC22A8 SIRT2 FOXO6 C1QL1 KL SUV39H1 BCL2 RBP4 KRT20 NT5C2 ANGPTL8 TCF21 CCN1 SH2B1 CBL PROM1 ACSM3 TEK RAB8A
MTMR11 CD40LG FBXO8 AGTR1 LDLR OXER1 PRKCA GPRC6A NRK DDIT3 FBXO2 POLDIP2 SPP1 TSPO TF PHLPP1 UCP3 EPHX2 TNFRSF11B CENPX TFAM CTDSP1 CEL CSF1R ADRA1A
FAAH ESRRG MAP2K6 GOLGA6A IL1RN TFPI KRAS DRD2 DUSP1 GDE1 ASPG CYC1 ABCG8 GCK CREB1 BDNF IL10 GH1 MDM2 OPRK1 TPT1 MEFV AQP5 IL7R CCL5
RBP3 NOTCH1 POLD4 DEFB1 CASP8 TIMP1 CXCL10

Gene set: Hyperglycemia
Link: https://www.disgenet.org/browser/0/1/0/C0020456
